negative regulation of leukocyte activation
Sus scrofa, Gene Ontology annotations

Any process that stops, prevents, or reduces the frequency, rate, or extent of leukocyte activation.

Identifier: GO:0002695
Synonyms: down regulation of leukocyte activation; down-regulation of leukocyte activation; downregulation of leukocyte activation; negative regulation of immune cell activation; negative regulation of leucocyte activation
Parent terms: is a negative regulation of immune system process; is a regulation of leukocyte activation; is a negative regulation of cell activation
Regulates: negatively regulates leukocyte activation
Child terms with annotated genes: negative regulation of myeloid dendritic cell activation (1); negative regulation of mast cell activation (4); negative regulation of macrophage activation (9); negative regulation of lymphocyte activation (71); negative regulation of monocyte activation (1); negative regulation of neutrophil activation (3)
Aspect: biological process
Evidence codes: IEA electronic annotation

Genes annotated directly (1):
- GPER1 (G protein-coupled estrogen receptor 1): involved in, IEA

Further genes annotated to more specific terms (85):
A0A8W4FF84 ANXA1 ARG1 ARG2 ASCL2 ATM BPI CBFB CBL CD200 CD274 CD69 CD84 CLNK CST7 CTLA4 DAPL1 DLG5 DUSP3 ENPP3 FAM76B FER FGL1 FGR FN1
FOXJ1 FOXP3 FYN GLI3 GLMN GPNMB HAVCR2 HFE IFNB1 IHH IL2 IL29 IRF1 JAK3 LAG3 LAPTM5 LAX1 LGALS9 LOC100517427 LOXL3 MDK MNDA NR1D1 NR1H3 PAG1
PARP3 PDCD1 PDCD1LG2 PLA2G2A PLA2G2D PLA2G2F PLA2G5 PRKAR1A PTPN11 PTPN22 PTPN6 RC3H1 RC3H2 RUNX3 SAMSN1 SCRIB SFRP1 SMAD7 SOX11 SRC STAT5A TAFA3 TBX21 TIGIT TIPE2
TMEM131L TNFAIP3 TNFRSF13B TYROBP UFL1 VSIG4 VSIR VTCN1 ZBTB7B ZC3H8
